MP_DECREASED_SUSCEPTIBILITY_TO_MYOCARDIAL_ISCHEMIC_INJURY
Mus musculus, MSigDB 2026.2.Mm, Mammalian Phenotype Ontology

less severe response, such as decreased incidence and/or size of necrotic tissue, to lack of adequate blood flow resulting from trauma or disease, to support the normal functioning of the myocardium compared to controls

Exact source: MP:0031216

Members (26):
- Actc1dt (actin, alpha, cardiac muscle 1 divergent transcript)
- Adora3 (adenosine A3 receptor)
- Alkbh7 (alkB homolog 7)
- Bbc3 (BCL2 binding component 3)
- Becn1 (beclin 1, autophagy related)
- Cd44 (CD44 antigen)
- Dusp6 (dual specificity phosphatase 6)
- Fcer1g (Fc receptor, IgE, high affinity I, gamma polypeptide)
- Gsk3b (glycogen synthase kinase 3 beta)
- Mapk14 (mitogen-activated protein kinase 14)
- Mapkapk2 (MAP kinase-activated protein kinase 2)
- Masp2 (MBL associated serine protease 2)
- Mff (mitochondrial fission factor)
- Mmp9 (matrix metallopeptidase 9)
- Ngfr (nerve growth factor receptor (TNFR superfamily, member 16))
- Npr1 (natriuretic peptide receptor 1)
- Olr1 (oxidized low density lipoprotein (lectin-like) receptor 1)
- Pla2g10 (phospholipase A2, group X)
- Pla2g5 (phospholipase A2, group V)
- Ppif (peptidylprolyl isomerase F (cyclophilin F))
- Pycr1 (pyrroline-5-carboxylate reductase 1)
- Sstr2 (somatostatin receptor 2)
- Tmem11 (transmembrane protein 11)
- Tsc2 (TSC complex subunit 2)
- Vgll3 (vestigial like family member 3)
- Vwf (Von Willebrand factor)
